GO term: (2E)-enoyl-CoA hydratase activity
Species: Gallus gallus
Database: Gene Ontology annotations
Description: Catalysis of the reaction: a (3R)-3-hydroxyacyl-CoA = a (2E)-enoyl-CoA + H2O.
Identifier: GO:0080023
Synonyms: (3R)-3-hydroxyacyl-CoA dehydratase activity; 3R-hydroxyacyl-CoA dehydratase activity
Parent terms: is a 3-hydroxyacyl-CoA dehydratase activity
Child terms with annotated genes: very-long-chain (3R)-3-hydroxyacyl-CoA dehydratase activity (4)
Aspect: molecular function
Evidence codes: IEA electronic annotation

Genes annotated directly (1):
- HACD3 (3-hydroxyacyl-CoA dehydratase 3): enables, IEA

Further genes annotated to more specific terms (3):
HACD1, HACD2, HACD4
